GO term: protein secretion
Species: Aspergillus nidulans FGSC A4
Database: Gene Ontology annotations
Description: The controlled release of proteins from a cell.
Identifier: GO:0009306
Parent terms: is a protein transport; is a secretion by cell; is a establishment of protein localization to extracellular region; is a protein localization to extracellular region
Aspect: biological process
Evidence codes: IBA biological aspect of ancestor; IEA electronic annotation

Genes annotated directly (1):
- acnA: involved in, IEA

Genes annotated directly: involved in, IBA (4):
ANIA_01352 ANIA_02456 ANIA_03576 ANIA_06058
